Transcription factor: ZNF275 (zinc finger protein 275)
Species: Homo sapiens
Database: ChEA3, Enrichr query co-occurrence library
Content: the 300 genes that most often appear with the factor in gene lists submitted for enrichment analysis

Co-occurring genes (298):
EGR1, BHLHE40, NCOA3, PXDN, LRIG1, ITM2C, HOOK2, PDPK1, FOS, DDR2, CCND2, TP53INP1, HOOK1, GNPDA1, PRNP, SMIM29, JUN, CCN2, SLC22A5, BTG2, CDKN1A, IRF1, DDIT4, CCND1, PHLDA1,
DUSP12, TXNIP, DPYSL2, FLNA, TRAF3, CTDSP2, PCDHB16, MYC, THBS1, DUSP6, ABCB1, SLC2A3, MELTF, AURKB, CELSR1, DLEC1, FADS1, VEGFA, AKAP12, DNPEP, MYADM, MRTFA, FASN, LGALS1, PSAT1,
VSIG2, FANCA, KLF4, TSC22D3, ABLIM1, NREP, HHAT, POLR2D, INSIG1, SERPINE2, IFIT3, FKBP5, LCOR, CHD6, KLF6, DUSP5, VIM, CDK6, PMEPA1, COLEC11, ID1, GLUL, CCN1, FRMD6, KCTD12,
CHAC1, PIGU, ID3, TGFBR3, MLF2, IRS2, TIMP1, PTP4A3, TENT5C, ID2, IER3, CREBRF, SLC38A1, ZMAT3, CFH, AGO2, PFKFB3, ETS1, CD44, PLPP3, PRSS23, COL4A1, DUSP4, XBP1P1, RHOB,
SERPINB8, HECA, VCL, POLR1B, ABCA1, CALU, PITRM1, LGALSL, CAV1, ANXA1, LGALS13, TSPAN7, BASP1, KLF10, SLC7A5, SPARC, F2R, SLC38A2, ITGA6, LPP, SERPINE1, IGFBP5, EPRS1, MMD, RRM2,
TIMP2, COL1A1, CEMIP2, HMGCS1, IRS1, FOSL2, ADAMTS1, MDFIC, ASNS, GADD45A, POLR1G, ARL4C, CEBPB, HERPUD1, LRATD2, ADRB2, FN1, CSRP1, ATF3, CNTN1, ITPR1, HSPA8, PHLDB2, NRP1, SGK1,
ERRFI1, WNK1, ENC1, IFIT2, CA2, GBP2, EFNB2, TIMP3, SOCS3, SULF2, FZD9, HSPB1, FYN, MYLK, MRPS12, KLF2, SPATA13, ST6GAL1, TFRC, IGFBP4, SLC2A1, FNDC3B, PDK4, FOXO3, SOAT2,
CITED2, PIK3R1, G0S2, IGF1R, CADM1, ICAM1, ARID5B, SOCS2, HNRNPU, GBP4, SMAD7, LPIN1, BCL2, EPHX1, COL5A1, BCAT1, PKN1, SERPINH1, COTL1, FEM1C, IVNS1ABP, TGM2, SLC7A11, NOCT, FGFR1,
SORL1, TMEM47, TNFAIP3, IGFBP3, LGALS3BP, MYLIP, TNS1, MGLL, RPS6KA3, PABIR2, GPX3, TNRC6B, PAG1, IFITM3, HMOX1, PLS3, NUFIP2, IL7R, CXCR4, TRIB3, ITM2A, STC2, MRPS7, SQLE, BCL6,
IDS, CDC42EP3, FABP5P1, BACH2, CXCL10, HNRNPA2B1, MAT2A, ABHD2, PIM2, TGFBI, MAP1B, EMP1, CXXC5, JUNB, B4GALT1, EFNA2, GADD45B, PRKCSH, SORT1, ADM, DYRK2, PLPPR3, GDF15, PHGDH, CNN3,
CD9, CDK1, MKNK2, SLC1A4, BIRC5, NEDD9, NFIL3, FST, PPIF, CLU, CBX6, NR4A1, MAGED1, DNAJB9, ZFP36L1, LITAF, COL3A1, RGS2, LAMC1, SKIL, ANXA3, MGST1, PDE3B, MSN, KIF20B,
KPNA2, KLHL24, YOD1, ATP1B1, SEL1L3, HIPK2, ZFP36, BIRC3, POPDC1, ZFHX3, TENT5A, TMEM245, TINAGL1, NT5E, LAMP2, HBEGF, DDX3X, IL6R, TSPYL2, STK17B, RND3, SLC20A1, TSPAN5
